# M16.13 Protein modification

Organism: Homo sapiens
Source: BloodGen3 blood transcription modules
Method: co-expression across 16 blood transcriptome conditions

Genes (94):
PABIR1 SOCS5 EEIG1 HS.46689 HS.494932 HS.551815 HS.558072 HS.571417 KLHL14 LOC654074 ZNF626 GOSR1 MSH2 LOC402560 MOB1B HIKESHI ZNF254 ZC3H7A R3HDM1 PRKCI CHI3L2 PSMD10 MRPL30 CEP128 LOC653115 CNTNAP1 CAMK4 LIAT1 GSTM3
AFAP1L2 ZNHIT2 CBR3 NUP43 SLC39A14 PARM1 HKDC1 LOC153364 NKAP GTSCR1 LOC653354 LOC644131 PCGF6 MARCHF5 TSPYL2 CORO2A RASGRP2 NSMCE3 SMC3 TUBB6 TMCC1 RPL37A PABPC1 GABPB2 PLS1
RPSA CASP6 PRXL2A LOC727825 HDGFL3 TSHZ2 ANXA4 CAMK2D RBBP4 LEO1 MRPL19 ZNF611 ASCC3 ERC1 PTRH2 REG4 EEF2KMT GOLGA2P10 METTL2A IFT88 MOCS2 REPS1 LOC728554 TAF9B MINPP1
BZW1 GUSBP2 LOC650321 GEMIN8 ORMDL1 LAMP5 TCP1 TOP1MT LOC728518 LTN1 PSMB8 BCL11A AKR1C4 DBT BTG3

Module aggregate: A5
